# Labial Hypoplasia

Organism: Homo sapiens
Source: Harmonizome dataset DisGeNET Gene-Phenotype Associations
Set type: phenotype
Association: gene-phenotype associations curated from genetic association studies
Measurement: genetic association by data aggregation from genome-wide association and other genetic association studies

Genes (7):
- SEMA3E (semaphorin 3E)
- POR (cytochrome p450 oxidoreductase)
- CCNQ (cyclin Q)
- CHD7 (chromodomain helicase DNA binding protein 7)
- PORCN (porcupine O-acyltransferase)
- AR (androgen receptor)
- AFG2A (AAA ATPase AFG2A)

Link: https://www.disgenet.org/browser/0/1/0/C1850325
